GO term: L-citrulline catabolic process
Species: Rattus norvegicus
Database: Gene Ontology annotations
Description: The chemical reactions and pathways resulting in the breakdown of L-citrulline.
Identifier: GO:0019241
Synonyms: citrulline breakdown; citrulline catabolism; citrulline degradation
Parent terms: is a amino acid catabolic process; is a non-proteinogenic amino acid catabolic process
Aspect: biological process
Evidence codes: IEA electronic annotation; ISO sequence orthology

Genes annotated directly (1):
- Ass1 (argininosuccinate synthase 1): involved in, IEA; ISO
